Organism: Macaca mulatta
Source: Gene Ontology annotations
Aspect: biological process
Evidence codes: IEA electronic annotation; ISS sequence or structural similarity

Genes annotated directly (2):
- MME (membrane metalloendopeptidase): involved in, IEA; ISS
- PLA2R1 (phospholipase A2 receptor 1): involved in, IEA; ISS

Genes annotated directly: involved in, IEA (7):
- TERT (telomerase reverse transcriptase)
- SERPINE1 (serpin family E member 1)
- ATM (ATM serine/threonine kinase)
- WNT16 (Wnt family member 16)
- ATR (ATR serine/threonine kinase)
- CDKN1A (cyclin dependent kinase inhibitor 1A)
- TP53 (tumor protein p53)

GO term: replicative senescence
The process by which normal somatic cells reach an irreversible stage of cell cycle arrest following multiple rounds of replication; this end stage is associated with marked changes in gene expression and function. This is a natural barrier to unlimited proliferation of somatic cells, and is believed to be contolled by telomere shortening.
Identifier: GO:0090399
Parent terms: is a cell cycle process
